Organism: Homo sapiens
Source: Human Phenotype Ontology gene annotations

Genes with this phenotype in their diseases (5):
- AFG2B (AAA ATPase AFG2B): neurodevelopmental disorder with hearing loss and spasticity (OMIM:619616)
- RAB3GAP2 (RAB3 GTPase activating non-catalytic protein subunit 2): Martsolf syndrome 1 (OMIM:212720, 2/2)
- GCDH (glutaryl-CoA dehydrogenase): glutaryl-CoA dehydrogenase deficiency (OMIM:231670, 6/7)
- PGAP1 (post-GPI attachment to proteins inositol deacylase 1): intellectual disability, autosomal recessive 42 (OMIM:615802, 2/3)
- RAB3GAP1 (RAB3 GTPase activating protein catalytic subunit 1): Warburg micro syndrome 1 (OMIM:600118, 7/7)

Genes in whose patients this phenotype was looked for and not seen (1):
- RBSN (rabenosyn, RAB effector): congenital myelofibrosis with anemia, neutropenia, developmental delay, and ocular abnormalities (OMIM:620939, 0/2)

Phenotype: Enlarged sylvian cistern
An increase in size of the subarachnoid space associated with the lateral cerebral sulcus (Sylvian fissure).
Identifier: HP:0100952
Synonyms: Enlarged lateral fissure; Enlarged lateral sulcus; Enlarged sylvian fissure
Parent terms: is a Ventriculomegaly
